GO term: modification-dependent protein catabolic process
Species: Caenorhabditis elegans
Database: Gene Ontology annotations
Description: The chemical reactions and pathways resulting in the breakdown of a protein or peptide by hydrolysis of its peptide bonds, initiated by the covalent modification of the target protein.
Identifier: GO:0019941
Synonyms: modification-dependent protein breakdown; modification-dependent protein catabolism; modification-dependent protein degradation; modification-dependent proteolysis; modification-initiated protein catabolic process; modification-initiated protein catabolism
Parent terms: is a protein catabolic process; is a modification-dependent macromolecule catabolic process
Child terms with annotated genes: ubiquitin-dependent protein catabolic process (239); oxidation-dependent protein catabolic process (1)
Aspect: biological process
Evidence codes: IBA biological aspect of ancestor

Genes annotated directly: involved in, IBA (11):
ubq-2, F14D2.11, F52C6.3, rps-27A, C16C8.14, ned-8, C16C8.20, C16C8.4, F52C6.2, ubq-1, C16C8.16

Further genes annotated to more specific terms (239):
aip-1, apc-1, apc-10, apc-11, apc-2, ari-1.1, ari-1.2, ari-1.3, ari-1.4, ari-2, atx-3, bath-40, bath-41, bath-42, bath-44, C01G6.4, C02B8.6, C04E6.5, C10G11.8, C14B1.3, C16D2.1, C17H11.6, C26B9.6, C34F6.9, C53A5.11,
C53A5.9, C55A6.1, CD4.11, cdc-26, cdc-48.1, cdc-48.2, cdt-2, csa-1, csn-3, cul-1, cul-2, cul-3, cul-4, cul-5, cul-6, cyld-1, ddb-1, din-1, dre-1, duo-1, duo-3, eel-1, ego-2, elb-1, elc-1,
elc-2, emb-1, emb-27, emb-30, etc-1, F07A11.4, F10G7.10, F35B3.3, F37A4.5, F47D12.7, F49C12.9, F54F7.10, F56D2.2, F56D2.5, F56F11.4, F59E12.6, fbxl-1, fbxl-3, fbxo-11.2, fem-1, fsn-1, fzr-1, fzy-1, gfi-3, gid-2,
gid-7, gid-8, glo-4, H05L14.2, H12I13.1, hecd-1, hecw-1, herc-1, hrdl-1, inso-1, ivns-1, kcmf-1, kel-1, kel-10, kel-20, kel-3, kel-8, lep-2, let-70, lin-23, lin-28, lonp-1, M18.6, maea-1, marc-6,
mat-1, mat-3, math-33, mel-26, nhl-1, npl-4.1, npl-4.2, ntl-4, otub-2, oxi-1, par-2, pas-1, pas-2, pas-3, pas-4, pas-5, pas-6, pas-7, pbs-1, pbs-2, pbs-3, pbs-4, pbs-5, pbs-6, pbs-7,
pdr-1, plr-1, rad-23, rbpl-1, rbx-1, rbx-2, rle-1, rnf-145, rnf-5, rpm-1, rpn-1, rpn-10, rpn-11, rpn-12, rpn-13, rpn-2, rpn-3, rpn-6.1, rpn-6.2, rpn-7, rpn-8, rpn-9, rpt-1, rpt-2, rpt-3,
rpt-4, rpt-5, rpt-6, sam-4, sel-11, siah-1, skpt-1, skr-1, skr-10, skr-14, skr-15, skr-16, skr-17, skr-18, skr-19, skr-2, skr-20, skr-21, skr-3, skr-4, skr-5, skr-6, skr-7, spe-26, spe-48,
spop-1, spsb-1, spsb-2, stam-1, such-1, T01E8.1, T05H10.1, T22F3.2, T24B8.7, tag-314, tli-1, toe-4, trip-4, uba-1, ubc-1, ubc-14, ubc-16, ubc-18, ubc-21, ubc-24, ubc-3, ubc-7, ubc-8, ubh-1, ubh-2,
ubh-3, ubh-4, ubql-1, ubr-1, ubr-4, ubxn-2, ufd-1, ufd-2, ufd-3, unc-11, usp-14, usp-3, usp-33, usp-4, usp-5, usp-50, vhl-1, vps-22, vps-25, vps-28, vps-36, vps-37, vps-4, wdr-23, wwp-1,
Y105E8A.14, Y48G1C.12, Y49F6B.9, Y53G8AR.5, Y53G8AR.8, Y54E10A.11, Y57A10A.31, Y67D2.2, Y71F9AL.10, Y71H2AM.3, Y82E9BR.18, Y92H12A.2, zif-1, zyg-11
